GO term: proton transmembrane transport
Species: Canis lupus familiaris
Database: Gene Ontology annotations
Description: The directed movement of a proton across a membrane.
Identifier: GO:1902600
Synonyms: hydrogen ion transmembrane transport; hydrogen transmembrane transport
Parent terms: is a monoatomic cation transmembrane transport
Child terms with annotated genes: energy coupled proton transmembrane transport, against electrochemical gradient (4); synaptic vesicle lumen acidification (15)
Aspect: biological process
Evidence codes: IBA biological aspect of ancestor; IEA electronic annotation; ISS sequence or structural similarity

Genes annotated directly (4):
- ATP6 (ATP synthase F0 subunit 6): involved in, ISS
- RNASEK (ribonuclease K): involved in, IBA
- SLC36A2 (solute carrier family 36 member 2): involved in, IBA; IEA
- UCP1 (uncoupling protein 1): involved in, IEA; ISS

Genes annotated directly: involved in, IEA (136):
ND3, A0A8I3S1H3, ATP6V1B1, NDUFB7, SLC11A1, ATP5MC2, A0A8I3Q3T4, NDUFV1, UCP3, LOC102156885, ATP6V0B, MT-CO3, CLCN7, A0A8I3PC93, SLC25A4, ATP5ME, UQCRFS1, UCP2, SLC9A9, A0A8I3P208, SLC32A1, ATP6V0C, ATP6V1G1, A0A8I3Q3L5, COX2,
ATP6V0D2, SLC46A1, SLC9A4, A0A8I3P3A2, ND2, SLC47A1, CYTB, A0A8I3Q3V2, LOC100685007, TMEM175, A0A8I3MKT0, GHITM, SLC25A12, LOC100683222, SLC9A2, SLC25A11, SLC15A2, ATP6V1C2, NDUFS8, LOC119866701, A0A8I3N318, ATP5F1B, SLC18A3, ATP5PF, SLC9C2,
SLC11A2, A0A8I3NQ83, SLC9D1, LOC102151342, ATP6V1H, A0A8I3RUV0, SLC25A27, SLC4A11, ATP5F1A, NDUFS2, SLC9A3, SLC36A1, ATP6V1G3, ATP1A3, LETM1, ATP5MG, A0A8I3NUP2, NDUFS1, ATP12A, A0A8I3NVJ4, A0A8I3RZX0, A0A8I3RZC5, A0A8I3RXW2, SLC18B1, ATP5MC3,
SLC25A14, ATP5MC1, ATP1A1, ATP6V1F, SLC15A1, ATP6V0A1, SLC9B1, CLCN3, ND1, A0A8I3N6N7, A0A8I3P7K9, LOC100855425, NDUFA10, ATP6V1G2, SLC25A18, SLC18A2, A0A8I3NTN5, LOC102154372, NNT, A0A8I3RYY3, A0A8I3RTP7, ATP4A, LOC119867101, SLC9A7, ATP6V1C1,
A0A8I3N496, A0A8I3NZZ6, A0A8I3PYV1, SLC18A1, SLC9C1, SLC9A8, SLC9B2, SLC9A6, ATP6V0D1, A0A8I3S4V2, NDUFV2, LOC610725, ASIC5, ND6, E2RHH8, LOC482600, LOC119872230, ATP8, SLC9A5, LOC102154486, A0A8I3MA15, ATP1A2, A0A8I3QA49, A0A8I3NMI0, A0A8I3P5G0,
NDUFS3, A0A8I3NXR6, A0A8I3SBB6, SLC9A1, A0A8I3N5P6, A0A8I3PF02, ND4L, COX7A1, A0A8I3PFP3, SLC47A2, A0A8I3P9E7

Genes annotated directly: involved in, IEA; IBA (16):
ATP6V0A4 ATP6V1B2 LOC102152234 A0A8I3NAN5 A0A8I3PSX8 OTOP3 OTOP2 HVCN1 TCIRG1 OTOP1 ATP6V0E1 ATP6V1E1 ATP6V1A ATP6V1E2 ATP6V0A2 A0A8I3PBP9

Further genes annotated to more specific terms (7):
- ATP6AP1 (ATPase H+ transporting accessory protein 1)
- ND5 (NADH dehydrogenase subunit 5)
- ATP6AP2 (ATPase H+ transporting accessory protein 2)
- ND4 (NADH dehydrogenase subunit 4)
- NDUFS7 (NADH:ubiquinone oxidoreductase core subunit S7)
- ATP6V1D (ATPase H+ transporting V1 subunit D)
- MT-CO1
